Organism: Homo sapiens
Source: TFLink, small- and large-scale evidence (part 1 of 2)

Targets (4785):
HSDL2, ZFYVE1, EIF3B, CD68, YWHAQ, CCNL1, RPS4X, STX7, OSTF1, IRF7, DCXR, UQCC6, USP19, TIMM29, ABCF3, TMEM135, DNAAF5, PDIA5, POLR3D, CA11, GOSR1, PSPC1, POLR1F, KCNAB2, STRIP2,
HMX3, SEMA3G, GLI1, CCDC167, ECD, SH2D7, FAAP20, MSRB2, FAM13A, OSCP1, FAM3C, TYSND1, LYL1, LMAN2, PPP1R15B, ABCC5, ARRDC4, AKTIP, MMUT, TLE3, C10orf143, MRPL54, ZC3H11A, GTPBP3, ATP5MF-PTCD1,
ELN, GSR, PAFAH2, CORO1C, TSSC4, BCKDK, QTMAN, BRAT1, MCFD2, SRGAP1, MEX3C, PSMD1, GIGYF2, VPS33B, ZC2HC1A, KIAA1328, ARAF, SOCS5, CABYR, SAV1, CYBC1, ZMYND8, NDUFB4, RDM1, RASSF4,
BTF3, POLR3A, KLHL7, MTHFSD, TRIM5, TOB2, PGAP4, BTBD10, YTHDF1, ARHGAP11B, THAP4, SDR39U1, AP5Z1, SPAG16, NXT1, SYNCRIP, YWHAZ, SSNA1, TIMM17A, CDK11B, PFAS, RNFT1, RTTN, RILP, AKAP19,
NDUFA6, MRPL10, TTBK2, CASP8, LCORL, HBS1L, ATP8A1, SP7, RAB5IF, PRMT2, RPSA, ZNF398, SDF2, SASS6, CCNF, DCP2, NME2, GSTK1, WSB2, MRFAP1L1, CCNK, CORO6, PNMT, KIAA0586, RFX2,
SLC39A11, C1RL, CASP6, ERAP1, CRTC3, ELAVL1, RPUSD2, PMAIP1, PPIL4, H2AC11, MROH8, FAM111A, MAGOH, ATP5MC2, PSMC2, MAN2A2, DTX3L, WDR75, CDIPT, TMEM106A, CPAP, MCMDC2, TNRC18, ABRAXAS2, DST,
PSENEN, TATDN1, PINX1, RBFA, POLRMT, DPH5, WDFY1, RAB18, UBIAD1, MSL2, TP53INP2, CYCS, NUDT8, MALSU1, AIDA, SLC30A9, MSTO1, HNRNPR, REPIN1, WDSUB1, ST7L, GGT7, PPP1R9B, FPGS, NUCLEOLIN,
IPO4, AKAP13, HASPIN, ZNF18, MRPL51, ATF7IP, MTF2, MEAF6, PPM1K, SDHD, GPR63, PLPP1, KIF2C, ANGEL1, CXADR, CTU1, RPS10, CENPI, ACTR8, USP8, YRDC, C3AR1, CGB7, PDSS1, PLAC8,
THAP5, HACD1, HEXA, MAP3K13, TSLIG3C, CXorf58, TBXA2R, SCPEP1, MED7, TRPM4, TPR, EMC8, DDX49, PJA2, TIMM8B, TFCP2, SMC3, PDE11A, ACOT8, LYRM4, AP1G1, GNB4, C2CD2L, PMP22, ATP5F1A,
TMEM217, TMSB4X, FOXA2, LGALS9, NCOA3, SOCS3, UGT8, SMC2, ZNF721, PITPNM1, EHHADH, STAT6, TMED5, NRIP1, WDR37, ASXL1, KATNBL1, GTPBP8, ATP5MC3, SNX12, TK1, DCP1B, C11orf71, IPO11, METTL2B,
CATSPERG, SQLE, PXT1, APOL2, VWA8, LIMA1, HSPE1, PPT1, TPD52L2, MBD2, HIPK1, C11orf65, AXDND1, SSRP1, EHBP1L1, APOL4, CALM3, TCP11L2, ERH, MAIP1, MOB3C, WDR11, LRP12, RPF1, URB2,
ZNF501, SUB1, PLEKHH1, ATP9B, CMPK2, SLC24A1, GPATCH3, HELZ2, KPNA6, ELOVL1, NFX1, NFATC4, ST20, YIPF7, PEMT, UNKL, RHOV, KPTN, UBE2Z, NCOA5, CLDND1, RPS29, PABPC4, SLC8B1, GNB2,
ARPC4, ZMYM6, GCDH, ADAMTS3, RUNDC3B, CD164, PHYKPL, F8, ZNF195, PRIM1, VTI1B, POLR2B, CLP1, ESS2, CCL2, CCDC88A, RNF103, TCF7L1, CFH, ILF3, BUD23, TMEM183A, SFSWAP, SIVA1, ASB3,
TMX1, TMEM97, BAG5, RHOQ, ATP5PF, RBM39, HEXIM2, MRM3, PTBP1, PDE12, SLC35C1, BST2, SYNPO2, ASTE1, CCPG1, STRIP1, ZER1, NUF2, MRM2, ATP6V0E2, NKAIN1, KHSRP, TMEM129, EFHC1, ZDHHC24,
IRGQ, NOSIP, CTSS, HECTD3, RAB20, GPATCH4, EEF1AKMT4-ECE2, TMPO, PARK7, RNF40, ZNF473, VTA1, LRRC61, NDOR1, GAR1, TMEM126A, GPR39, HDAC4, UBE2F-SCLY, UQCRC2, ESRP1, CITED2, TMEM140, SETD3, ARL6IP6,
MATCAP2, WASF2, DPH3, PRKCE, C19orf47, RINT1, CENPE, ZNF747, IGF2BP3, AK1, ZNF623, RTN4, LASP1, ISG20, CCDC71L, XPNPEP3, RPS19BP1, CENPS, KANSL2, CFAP20DC, DYNLT4, RPLP0, CENPBD1P, CCNDBP1, KLHDC4,
IFT70A, FNDC3A, RAPGEF6, EFTUD2, GLO1, DBNL, CYLD, PHRF1, CNBD2, UBR1, SAP18, AHCY, BRPF3, ING5, FSCN1, C18orf32, C15orf62, BORCS7-ASMT, SLCO4A1, PPFIBP2, NMBR, HSP90B1, PRDM11, ANKS4B, ATP7A,
FUT4, MRPS21, TOR1A, THBS4, SKA1, REXO4, HDDC2, ZDHHC17, TRAPPC9, LRRC46, VIL1, TCP1, NME7, PABPC1, YBEY, STAG3, PRICKLE4, DNAAF4, NACA, KIF1C, LINS1, GOLGB1, MBLAC2, SHC1, RPS27,
CDK7, DET1, GPR146, CENPT, PRPF39, DUSP11, TANC1, SLC25A39, STK36, RABL3, TBC1D9, GSTA4, SMC1A, MMAB, PSMB7, NPC2, ACTB, NEDD1, OASL, RAB3GAP1, DDX59, ZNF326, STPG2, PIH1D2, RPN1,
GPT2, GPR180, ANKRD29, RAVER2, ARPC5L, RPS13, KANSL1, MOCS2, LAMC1, UBE2L6, ETV1, PSMC6, TMEM39A, KLHL12, HMGCR, NUP50, MBNL1, RAD9A, MYO5C, INO80E, GPR155, CDH24, TMEM18, RBM19, CYB5D1,
TRAF2, ZNF107, NELFA, CDKL3, HOXA10, TMBIM6, VCPIP1, AGTPBP1, VRK3, ZNF226, CTDP1, L2HGDH, ZNF77, COX19, FARS2, PRKAG1, CAPS2, CNGA1, UNC50, ACVRL1, STX18, XTBD1, RP2, SLC38A11, ATF1,
ZNF212, SLFN12, LCMT2, EPG5, TASP1, SEC16B, CSNK2B, DNAJC19, OTUD5, HMBS, GCLM, AAMP, CES2, PSORS1C1, NRL, OAS2, FKBP11, SCAMP5, ZNF609, PDSS2, RNF123, PFKM, CSNK1D, VWCE, NECAP2,
HPSE, SERAC1, MYLIP, SDE2, BATF2, CHKB, ACOT7, THADA, LTAP1, AAGAB, AMDHD2, ARHGEF37, UPP2, ARHGDIG, DRAM1, RPS26, FKTN, SLC60A1, REEP4, PCBP2, CCM2, MAP4K1, PKM, SPA17, SPRED1,
ITGAE, THBD, RNF149, YTHDC2, SPCS2, PON2, NHLRC3, MED11, CDHR3, SMG8, RBM15B, TRIT1, SPATS2L, PITPNB, SOX7, AHI1, SLC25A26, HOXA13, SREK1IP1, CSTF2, NFIB, SLC35E1, PLEKHG2, ST8SIA1, GPATCH8,
PLEKHA2, LYRM1, DNAJC8, FBXO22, MLLT3, PPM1A, SMAD5, CPSF6, METTL21A, STARD9, RIDA, C2, ZNF594, CCDC125, MYCN, LINGO1, ECE1, RCOR1, UBR3, CA13, DCPH1, SNX17, PARP16, C8orf44, TOP3B,
SLC23A1, SIGMAR1, SMKR1, ILRUN, IMPACT, TRIM26, ZNF76, EDRF1, NUP54, ANO6, HIBCH, KANK1, NRSN2, RBX1, ATP6V1E1, MARVELD2, PBX2, C2orf15, CPSF4, IARS1, TMED1, MARCHF6, WASHC5, SASH1, KCNK1,
ZNF587B, EIF5A, PLA2G6, MAML3, CCAR2, SLC39A1, TBC1D19, ZCCHC4, ATF2, ERVK3-1, UBTF, PALS1, MGRN1, C16orf95, IFT74, POLE2, SLPI, RPL5, RPA3, RPL21, EEF1A1, GRK6, PPP1R8, EFNB2, TTC33,
SRSF4, TOB1, FHIP1A, RMND1, TOLLIP, ZC3H3, HMOX2, SLC35A3, TMIGD1, MOB3A, SRI, GLMP, NR3C1, CLN8, ENY2, CEP112, SCAMP1, SLAIN1, BCAT2, RPAP3, CUEDC2, ERBB3, HNRNPH2, RB1, MYL12B,
RCC1, NAPRT, RBSN, RFC4, FCF1, NUTM1, GCK, C5orf34, NUBP2, TMEM223, FAM234A, UNK, HIGD1A, EIF2S3, AMZ2, TAF1C, PHF12, SART1, ACTR10, VAC14, POLDIP2, METTL9, APBA3, TSLIG2, IL32,
PKMYT1, ARMH1, ABHD12, ACP1, TSTD1, POLR2K, ZNF197, MPDU1, RNF31, RCHY1, PRDX2, ACAT1, THOC6, UQCC1, NEK9, RPS28, CCNC, UBE2D3, MRPS16, JAK3, EIPR1, NDUFV1, ABCB10, SELENOW, NFE2L2,
DUSP6, C2orf42, ZNF443, NPFF, MICAL3, USP36, CTDSP2, DDIT4, SERP1, ERBIN, CNPY4, RAB7B, UBR4, GUF1, KMT2E, ATP5MG, MRPL35, SLC39A9, KMT2B, MAT2A, PRC1, TICRR, HLA-F, GLT8D1, ALG2,
CTNND1, FURIN, SMARCAD1, RPS16, EIF3J, KCTD10, COA5, MAD2L1BP, CLPTM1, HIGD2A, MAP3K12, TSGA10, CABIN1, SPHK1, UBE2C, NGEF, HSD17B6, GSE1, MRPS10, PARP14, RPS15, CIMIP5, KRT8, EVA1C, PIN1,
CCDC91, FZD1, SMCR8, ZNF627, VPS39, DTL, WDR13, PLAAT4, PPP3CB, CTSA, GALE, RBFOX2, FUBP3, ACAD10, NT5DC2, TMEM70, ALDH4A1, GPKOW, RBM48, TXNRD1, C5orf22, PIP4K2B, RPL13A, CLDN7, PARN,
DBF4B, RNF215, GADD45B, POLG, PHF3, PPP1R2, RAB37, ZNF770, ANKRD50, TAF9, RELA, GPN1, PUF60, AKAP1, ENO1, P3H1, FUCA1, IWS1, TAF8, WDR73, MMADHC, PGAM5, B9D1, ERLIN2, CHMP1B,
NR2F2, UBQLN4, GTPBP1, HYCC1, RPL12, GGCX, UBE2D2, EML6, PNP, GNG5, NLE1, AAK1, MANSC1, ZFP91, TSTD3P, SPINK4, NUP58, RAB1A, PIGS, SLC9A9, MRPL49, RPS9, HIRIP3, ESRP2, IL4I1,
NF1, DAGLB, HNRNPF, SPRYD3, GATC, ITGB1, MYO18A, PMEL, LYN, TMEM260, VIPAS39, ZC3HAV1L, H2BC11, PSMD12, HACL1, C1orf74, MRPS18B, BRCA2, MRPS30, C2CD5, LRRC37A3, TRIM28, DCP1A, SLC35A4, SLC38A10,
STON2, SPRTN, NDUFAB1, PPP2R5E, SETD1A, CRKL, UPP1, NMRAL1, APOO, GSTO2, ZNF184, MUS81, BRI3, IZUMO4, SNRPD3, WDR70, PCGF5, TBX6, COQ10A, PLK4, BRF1, ANKLE2, RANBP3, SERPINB1, TIPARP,
NAB1, C21orf58, NIPAL1, EXOSC3, INTS2, ARAP1, PABPN1, KIF15, MDGA1, PIF1, DCAKD, NAB2, EWSR1, DDA1, KRT18, PPM1L, ENDOV, RBM23, WWP1, ARMH3, KIAA0753, CWF19L1, B4GAT1, KLHL20, RPL4,
OPA1, TRAF3IP3, TM2D1, CCDC134, TRAPPC2L, PLEKHF2, ARMC2, ZBTB37, PKIG, COA7, GPX1, LAMTOR1, EIF4G3, LZIC, TUSC2, PAPSS1, FAM187A, STK16, RBKS, TNRC6A, ODAD1, SNX1, ENKUR, XRCC2, C2orf69,
TTC39C, FAF1, SECISBP2, ARHGEF19, NOP2, EIF3F, CGGBP1, CAST, COPG1, SNRPA1, ABCA3, PPP2R3B, ATP13A1, MPC1, ZBTB8A, ZC3HC1, UBXN7, TRIM56, ADIPOR2, FLYWCH1, COX4I1, PNN, ZFYVE26, PPP1R11, NEMP1,
FUT8, MAN1A1, PRP4K, MARCHF8, SPATS2, E2F6, ZNF586, ADAP1, SDSL, FAM174C, MTHFR, EGLN2, RPS3, PCM1, H2BC26, MYG1, CLIP1, BBIP1, SDCBP2, CTH, CRYBG1, GMCL1, GOLGA1, RPL8, RETREG3,
PKN3, LRRFIP2, FOXD1, PHF23, SNX8, NSMCE2, OR4D9, AKAP10, UFSP2, IDH3B, LDAH, MTARC2, TCEA1, SNRNP40, ALAD, ALPK1, CCAR1, C19orf25, SMARCA5, UBE2D1, PTCH1, RABEP1, ANXA7, RBM33, PDXK,
TRIM38, TTC7A, SAP30, ANAPC15, RXFP4, PGM2, DCTN2, ARID4B, CRIPAK, SNAPC5, CFAP119, NAE1, PRMT1, CDKAL1, TARDBP, STARD4, TTK, CNTRL, HDAC2, CPSF2, FGFBP3, AIRIM, ZCCHC7, DRG2, FAM32A,
CACTIN, IKZF4, RPL26L1, SIL1, ARL2-SNX15, CCNB1IP1, KCTD13, DCUN1D3, MRPS11, MAP4K5, ELOC, EPOR, ZIC2, MED24, GARS1, NEURL4, KRIT1, CISD1, APOBEC3C, CR1L, THUMPD1, RHCE, NDUFS3, C1orf122, KBTBD4,
STAT1, ARL5A, TCAF1, MIPOL1, SLC12A2, BLOC1S2, ZNF706, PPP2R5C, STAT3, HES4, GOLPH3L, ZNF324, GTF3C3, NMI, ATF7, STK35, RTEL1-TNFRSF6B, BEST3, EIF4A1, PSME3, ANKRD24, TGIF1, PSMD14, RGMB, TBC1D4,
XPO6, PPP1R15A, PRPF4, BNIP3L, AUP1, BKGD, NENF, ZNF148, AEBP2, TMEM169, DYRK1A, KRCC1, MARCHF7, MZT2B, PMPCA, TMEM170A, ZFYVE27, C1orf21, RPL13, MYEOV, ESYT1, ASF1B, ALDH16A1, UBN1, STIM2,
MAP2K7, INTS7, TXNL4A, APTX, SS18, MTFR2, WDR31, NRBP1, AFG2A, ATP10A, FITM2, RTEL1, CD44, TRMT10A, TMEM94, TMEM50B, EMC1, ZNF562, SEC23A, SLC18B1, DENND6B, SMARCAL1, IFIT2, ARHGAP32, PPME1,
PSME2, CLTC, C6orf62, NDUFB7, APEX1, EEF1AKMT4, PHGR1, FAM114A2, ZNF546, SBDS, TTC19, PECR, PHF8, NSUN6, BPTF, COA8, CTNNB1, NSUN4, CBX1, PPA1, MYD88, MAN1A2, LARP1B, PCYT1A, TARBP2,
PLEKHA4, DDX23, DBP, ZNF511-PRAP1, HMGA1, MTO1, TRMT13, NDUFA7, BOD1L1, PPP2R2A, DDX39A, SCFD2, NUP62, AGFG2, ATG5, TMEM128, H2AC18, IMPA2, RHOF, PRLR, TIFA, IDH3A, CTDNEP1, SKIC8, DTD1,
PTPN4, ANKRD13A, LIAT1, LRPPRC, PAXBP1, TBCB, CENPP, WNK1, MIPEP, WHAMM, RPL23, IGHMBP2, ARMC8, RNASEK, NEBL, CFAP263, RHBDD1, UBFD1, FRAT2, TZMP1, TEX19, CEP164, MRPL34, NUCB1, MKRN2,
CCDC38, RNF185, LAMA3, PIGC, ZNF608, NCOA2, WDR12, MRPL13, RPL35A, PRPSAP1, SCAMP4, ATF7-NPFF, ARHGAP21, MRPL18, DYNC1LI1, UFM1, ACHE, ETV2, RBM28, TLCD1, ZC3H13, CALML4, MCEE, PYROXD2, ELK4,
UBAC2, MACIR, GRAP2, SLC25A53, CXCL8, VDAC3, PHYH, MSH4, CD59, SPTBN4, SCYL3, KCTD3, FGF2, ZNF771, SCAF8, CTNNBIP1, BTNL9, SRSF6, SNRPE, LNPEP, TMEM185B, CTHRC1, WDR7, MSH6, DHX36,
RAB33B, NFU1, PSMG2, MTURN, SCAF11, ADCY7, HLCS, GET3, R3HCC1L, TRIM35, AHSA1, MED8, WDR90, COPS8, SRSF1, SELL, IRF4, LGALS8, NFE2L1, IQCK, SAAL1, ZNF786, ZBTB4, PPP1R37, SRPK1,
ARV1, SUPV3L1, ODR4, CD33, LZTS2, ZNF684, DLL4, DHRS13, PSMD13, MCOLN3, FLT3LG, SURF1, S100A6, ALAS1, TMCO6, CNOT6, POU2AF3, PPP6C, SUMF2, DECR1, UTP4, PRIM2, POLR1B, L3HYPDH, TANK,
IP6K2, C11orf68, BAP1, RHBDD2, NCKAP5L, ORC4, SP8, PMM2, IFI27, SERBP1, UFC1, PRPF40B, CT62, MARCHF2, ZNF444, LYPD5, WRAP53, MRPS27, SURF6, ELP5, EME2, RPS20, JOSD2, KCNJ5, NHLRC1,
TOMM7, NAA20, UNC93B1, TIPIN, BANF1, PPP1CA, SIDT2, SAMD4B, ATPAF2, ABHD16A, HMGN1, PLEKHM3, ALG14, GTF3C2, FAM81A, ANXA2, KIFBP, ELL2, THAP6, RNF39, ECE2, TMEM186, KIF22, GCSH, MARVELD1,
FAM76B, ATG16L2, VPS4B, AZI2, TCTA, NDUFC2, THAP9, RECK, MAP3K7, NCBP2AS2, KLLN, RHOH, ALG10, TSPAN13, CHCT1, TEFM, ILDR2, NDUFB9, SEC24D, SMG7, ANK1, PPHLN1, ADO, UFD1, ACP6,
SLX4, RPL27, MUC4, RAD52, RNF151, EPB41L5, TASOR2, GAN, MPV17, ARL14EP, FIBP, PAK1IP1, RBPJ, SPTY2D1, EXTL3, HAGH, BRME1, ATG4C, GRWD1, ATP6V1E2, APBB2, CYSRT1, TRIM6-TRIM34, NFKBIZ, LMO7,
ZNF674, MON1A, EXOSC8, NOC4L, TOMM6, WTAP, ANKRD54, KLHDC8B, RSPH3, ARHGEF39, SMPD4, SUDS3, TSLIG1, POLR1G, NAGPA, TSN, MRPS33, ZCCHC10, PPFIBP1, NOP53, EIF2B4, C12orf57, TRAIP, CNKSR1, ALG5,
CYB5R4, RAMAC, RHBDD3, CMC2, SMAD2, AKIRIN1, ZFPM2, TAF15, GABARAP, TMEM164, METTL14, PLEKHH3, ING4, ERO1B, ATP8B3, HSD17B8, CASP9, TRAJ27, METTL25, CPOX, MSRB1, ACTR6, KMT2C, SIM2, THOC2,
IQSEC1, POR, GTPBP2, BORCS7, COPS4, PARG, MAN2C1, BAG3, METTL22, LONP2, SLC12A8, PFDN5, PQBP1, TMEM216, C6orf52, KLF7, BCL6, RND3, SBNO2, EZH2, NSMCE3, PNRC1, PIN1P1, MANF, WAC,
ZNF181, TMEM268, UNG, WDR83OS, VPS37A, CARD19, TMED7, PDCD6, PLEKHG3, H2BC14, PRR5L, IKBKG, ASCC3, TRIM24, COMMD2, SFXN4, PML, FDXR, F3, SRRT, RUSC1, INCA1, DDX21, HTRA2, TXNDC15,
RBIS, ZSWIM3, HCFC1R1, FBXO8, LAPTM4A, PCBD2, SMARCC2, TXNL1, CTNNBL1, FIGNL1, POLR3G, MEAK7, ACSM3, TSLIG3A, TNFRSF10B, GANC, BUB1, ZWILCH, CFB, SRSF2, C9orf72, ATG16L1, SF3A1, PGM1, THTPA,
PDE4D, PUM3, PSTK, RMC1, PWWP2A, ZFP69B, WRNIP1, DDX6, PTPN18, AHR, MRPL42, MBP, H3-3A, REL, PPM1H, MDP1, HADHB, PRRC2C, TXNDC12, RGS5, GTF2H1, XRN2, CACUL1, HEATR1, ATG14,
KIF23, CCDC25, RPS6KA1, WBP4, LIMK2, RAD51AP2, ALG10B, PGLS, SSBP2, WNT10B, CDC50A, LSM5, ZBTB45, HCFC2, NPIPB2, SH3GLB1, TMEM175, UNC13D, KLHDC1, EIF1, MBTD1, DPF1, TUBGCP6, KHNYN, DENND4A,
GFM2, H2BC12, EIF4A2, SEC61A2, EVPL, IFIT1, MCRS1, ANKRD65, WFDC3, TRMT44, INTS14, LEMD3, EBPL, TMEM35B, INPP5K, GMNN, TRUB1, NCAPH2, MNT, NET1, CILK1, TMEM127, LOC441493, TBCA, KIF16B,
LMBR1, OXLD1, CFL1, HEXIM1, MNMIP1, GEMIN8, SCNN1A, PSMD4, EIF2A, CENPH, MOB4, PPP3R1, SART3, OSGEP, TIMM21, NAA30, NMNAT1, HERC4, PURA, TAMM41, TIGD5, ECI1, MNAT1, NAA40, MPPE1,
SRRM1, FANCI, TXNDC17, ETNK1, RPLP1, H2BC21, BAP18, ZNF621, VWDE, PPP1R12C, NFIA, NTPCR, SUPT4H1, PPM1D, GOLGA7, KIFC3, ACAD9, SLC38A5, ZNF692, SH2D2A, MCOLN1, BBOF1, ZNF460, SMC6, NAA60,
TARS2, ANKS3, NUP214, OCIAD2, MEF2D, PDLIM7, ACBD4, DESI1, FBXL14, MX1, ZNF830, TBL1X, RPS2, MET, USP22, CAPZA2, SDHAF4, VDR, ZBTB34, CA1, UBN2, COX10, KLF11, G3BP2, ERCC6L2,
RPL29, ENTR1, RIBC1, EIF4G2, P3H2, TIA1, ZNF576, HTR3C, HARS2, ZBTB43, OAS1, SVIP, ZCCHC17, RASL11A, PDHA1, HBD, MSR1, CXCL3, BCAP29, MACO1, KAT2B, NECAP1, KIAA1191, APC, POFUT2,
SLC71A3P, RAD17, TXLNA, ZNF316, USP43, VRK1, PRR5, SACM1L, FAM149B1, TXN2, VPS25, CLASP1, ENGASE, ZBED8L, TMEM42, FBXO3, PTDSS1, XPO1, MATR3, TMC8, PPWD1, FAHD1, STXBP3, ANLN, SDC1,
EIF3K, CPNE8, RBM7, DNAJB13, MRPL30, E4F1, FZD2, LIPA, KCTD20, NFKB1, TRAPPC1, ZEB1, S100P, NUP155, AGPAT1, MED23, LSP1, NAGK, CHTF8, OAZ3, ZC3H10, CDC45, ZFAND6, MARS1, IRF1,
DHX40, PKP3, EXD3, MIA2, HSPA1B, EXOSC2, BAZ1B, SNX13, GTPBP10, ZDHHC2, DNAJA2, SIAH2, TMEM184A, PPP1R13L, PPP1CB, PPM1B, RBMS2, MAPKAP1, TSC22D1, LETM1, IARS2, WDCP, SLC29A3, CUL4A, NFS1,
TAOK1, SLC7A7, MCRIP2, MREG, IP6K1, CDCA7, MEN1, HSPE1-MOB4, ZFHX2, DLD, NDUFV3, MYL5, FBXL12, EPHB1, ZNF114, DHPS, BZW1, TMBIM1, FAM227B, NOL7, TACR2, TEX264, ETV6, UIMC1, LRRC20,
WARS2, EIF3M, MAP7, WDR74, NEK11, PATL1, BTG1, TUT1, NME1, DSTYK, TIGD6, ATG101, HEMGN, TRDMT1, DUSP3, SLC33A2, PLEKHG4, ATP6V1G2-DDX39B, PTPN12, RAD54B, NAPEPLD, MORF4L1, DPY19L1, SLC9D1, TLE2,
NXN, COQ3, TRIM6, CPEB4, PPP1R10, UBE2E1, BBS5, YIPF2, UBXN6, C3orf52, NEIL3, PGBD2, FBXL9P, LRIG2, CREBL2, ZKSCAN4, STAMBP, CSKMT, MRPL21, OTUD7A, H4C1, SAP130, C1orf56, UTP18, ANKIB1,
KRABD5, CDKN1A, GALNT6, IMMT, CEP70, PRMT5, SIRT1, C9orf78, METTL25B, RBM42, RGS14, MMP14, SEC24C, GNB1L, HNRNPA2B1, MCM2, UHMK1, AFF1, DLST, USP34, NRP2, FAM174A, SMARCD2, JARID2, CRLS1,
DDB2, ACIN1, ZNF35, RIC8A, RAB5A, PEX3, PIGM, CALM2, PNPLA8, CCND3, SNX3, RABAC1, PORCN, RHOB, H2AX, BCL2L11, PTCD3, GLCE, NOL11, PDCD7, RAB11A, RNF169, NPM3, ABHD17B, OLA1,
CRLF1, RBMXL1, ASPSCR1, BMP4, TRIM44, ANKHD1-EIF4EBP3, ARID2, HUS1, ZNF143, CLCN3, RCBTB2, ALG1, S100A10, SLC25A12, TOP1, MACROD1, UBE3B, TNFSF13B, ZBED4, ATRN, SHISA5, PLBD1, DGLUCY, TOX4, LINC03040,
SGF29, HGH1, THAP11, PTGS2, NPNT, POLM, CYTIP, EMX1, PCSK5, RPTOR, SNRPF, FLCN, NDUFB6, GEMIN5, BYSL, UVSSA, PDE4C, TPP1, ACVR1, SMG9, SPIN1, NR1H3, HM13, PLD6, TOMM40L,
BRK1, POP5, TUBB4B, CLN6, WBP2, ZNF213, TRMT1, EIF2B3, PIERCE2, GPBP1, PPM1N, RPL22, GALT, ARHGAP26, MS4A6A, UBOX5, PSMG3, AKT1S1, ACOT9, AOAH, EMC4, EPRS1, ADAR, MRPL33, TNPO1,
ERCC5, NAF1, PCLO, ZNF425, GAPDH, KLF1, SPATA2, OTUD7B, ZBTB3, NEU1, ACTN3, DMAC2L, GRN, ICAM2, WEE1, WASHC2A, COQ7, CARHSP1, ZNF516, ZNF529, DNAJB4, PCNX2, LMO4, NR1H2, NEMF,
HIF1AN, COMMD1, ADPGK, DDX47, PI4K2B, FOXN2, NOP16, TTC1, RPS17, C11orf21, VSIG10, ARHGEF12, RASGRF2, DYNC1LI2, VPS33A, CLCN6, ADAP2, NMRK1, AASDH, TICAM2, TACC3, MVK, ELP3, TAB1, TYK2,
NOP10, RRAGC, C1orf210, CDK12, BRD2, C11orf24, RAD9B, DNTTIP1, CSDE1, SMIM12, METTL1, RPS6KA3, GOPC, LRRC41, CDC25C, PXMP4, UMAD1, CNDP2, ZC3HAV1, FMR1, ELL3, SC5D, SLC30A6, TRIM13, NAP1L4,
LYSMD1, STAU1, MYSM1, LIX1L, NDUFAF1, LARS2, RBM8A, KDM1A, ABI1, MYL6, CCDC86, MBD1, MPI, MTERF3, RB1CC1, FBXO31, AURKAIP1, SCRIB, MS4A1, MAZ, PANK2, NUDT16L1, CDC42EP4, INTS6, PC,
CDK8, DUT, SNTB1, PEF1, PCTP, C8G, IKBKB, MEMO1, TMX2, VPS9D1, MIX23, TM4SF4, TMEM53, SLC16A9, DOC2A, NPC1, ATP5MC1, ST6GAL2, KDM4B, ZNF189, ADSS1, H2AZ2, PPM1G, PCOLCE, STXBP2,
SLC25A44, CASKIN2, ZNF23, SH2B2, ANAPC2, SDAD1, ZFAND2A, FRA10AC1, TUBGCP2, OGFR, PDP2, HESX1, DPP3, ABHD13, POGLUT1, SH3YL1, SLC9C2, PRRC2A, VARS2, FLVCR1, ZBTB17, ABCB8, SLC2A4, PAIP2, LMNA,
CEP44, DDX19A, CRYZ, CSF1, INO80C, SIRT4, PAXX, AASDHPPT, UBA5, DECR2, PHC3, OSCAR, GOLGA3, ATP2B1, AP3M2, DNAI7, PLA2G2A, FYRD1, MVB12A, INO80B, ID1, NMT1, SMYD3, IFI16, EPHX2,
ZBED6, BCCIP, RSRP1, BIVM, PARP6, IRF2, KLF6, NGDN, ISG15, ITGA3, KBTBD6, WDR24, PRUNE2, SMNDC1, CFAP161, CHD8, PDIA4, RPL7A, XPA, SYNGAP1, COA6, SH3GL1, ZSWIM8, GHDC, EIF3E,
SUPT16H, AGO3, DR1, EFNA5, LEO1, URGCP, PURG, CHMP2B, CHTOP, HSPA13, CDADC1, SEC22C, MRPL36, NOL3, STX10, MYDGF, UTP25, TAPBP, ZNF846, ICAM1, SAR1A, ARPC2, TBCD, EPHB3, CCT5,
RRAS, CDK4, KLHL32, IER2, RIOK3, DEPP1, MTG2, USP16, DNAJC1, SLC12A6, POGLUT2, CD53, C5orf52, UBE2D4, ASF1A, YWHAH, ZBTB7B, HERPUD2, PRPS2, TMEM121, ATG2A, ATP6V1G2, ETV7, NR1D1, SNX6,
TEF, ALG3, DHDDS, TNKS, LHX1, ENDOG, ANKRD11, JUND, GPR137, CCR4, ORMDL3, ZNF438, NUP107, RBBP5, YARS1, NUDT9, TSC22D2, CFLAR, CCDC82, IPO8, TRIP10, ZSCAN21, ITFG2, SCAMP3, HAUS5,
TGS1, VPS45, NOS2, CNTROB, DCUN1D2, RHBDF1, SETD5, SNX10, SLC41A2, CEP83, N4BP2, PRKAR1B, SLC9B2, CCNI2, TMEM68, MCM3AP, SPAST, RNF168, KXD1, TXNIP, DARS2, USP20, SDR16C5, ST7, TMEM242,
ACD, ZNF343, TDP1, ZDHHC4, LXN, TUBGCP5, SPOP, UBB, AP2M1, GLT8D2, CBX3, LPCAT3, BRF2, PITRM1, CCDC137, C12orf42, CENATAC, LHX9, MFN1, C1orf50, BPNT1, DMAP1, EEF1AKMT3, YME1L1, PLPP5,
ARMC10, CASS4, BRAF, SLC4A8, SEC22B, ARHGAP27, ANKFY1, VHL, FAM178B, CASZ1, PPP4C, TUBA4A, CBLN3, SUGP1, HOXB3, FRMD6, TOPORS, SRRM2, CPSF1, S100A2, YAP1, CTSH, CDC37L1, SRBD1, CDK2,
AURKB, TUBG1, E2F2, RHOA, H2AC20, ACAD11, METAP1D, IGSF9, FOS, G6PC3, TAF1B, UBXN2B, ITPKC, MIA3, NLRC5, ZNF311, COQ9, JKAMP, UQCC5, RALGAPA1, LIAS, CDC26, EHMT1, KNL1, CD2BP2

Transcription factor: STAT2 (signal transducer and activator of transcription 2)
